Organism: Nakaseomyces glabratus CBS 138
Source: Gene Ontology annotations
Aspect: biological process
Evidence codes: IEA electronic annotation

Genes annotated directly (2):
- CAGL0H07315g: acts upstream of or within, IEA
- UBP3 (mRNA-binding ubiquitin-specific protease UBP3): acts upstream of or within, IEA

GO term: cytoplasm protein quality control by the ubiquitin-proteasome system
The chemical reactions and pathways resulting in the breakdown of misfolded proteins in the cytoplasm, which are targeted to cytoplasmic proteasomes for degradation.
Identifier: GO:0071629
Synonyms: cytoplasm-associated proteasomal ubiquitin-dependent protein breakdown; cytoplasm-associated proteasomal ubiquitin-dependent protein catabolism; cytoplasm-associated proteasomal ubiquitin-dependent protein degradation; ubiquitin-dependent catabolism of misfolded proteins by cytoplasm-associated proteasome
Parent terms: is a proteasome-mediated ubiquitin-dependent protein catabolic process; is a cytoplasm protein quality control; part of cellular response to misfolded protein
